Organism: Canis lupus familiaris
Source: Gene Ontology annotations
Aspect: biological process
Evidence codes: IEA electronic annotation

Genes annotated directly (1):
- RAB17 (RAB17, member RAS oncogene family): involved in, IEA

Further genes annotated to more specific terms (5):
BLOC1S3 BLOC1S5 MREG RAB11A RAB1A

GO term: establishment of melanosome localization
The directed movement of a melanosome to a specific location.
Identifier: GO:0032401
Synonyms: establishment of melanosome localisation
Parent terms: is a establishment of pigment granule localization; part of melanosome localization
Child terms with annotated genes: melanosome transport (6)
